# glycoprotein biosynthetic process (GO:0009101)

Organism: Drosophila melanogaster
Source: FlyEnrichr library GO Biological Process 2018
Set type: genes annotated to a Gene Ontology biological process

Genes (30):
- CG34451 (uncharacterized protein)
- C1GalTA (Core 1 Galactosyltransferase A)
- CG30037 (uncharacterized protein)
- CG2975 (uncharacterized protein)
- brn (brainiac)
- CG30036 (uncharacterized protein)
- CG8668 (uncharacterized protein)
- CG5276 (uncharacterized protein)
- xit (xiantuan)
- CG8708 (uncharacterized protein)
- CG8673 (uncharacterized protein)
- FucTA (alpha1,3-fucosyltransferase A)
- CG34056 (uncharacterized protein)
- GalT1 (beta1,3-galactosyltransferase 1)
- CG34452 (uncharacterized protein)
- GlcAT-I (Glucuronyltransferase I)
- beta3GalTII (beta-1,3-Galactosyltransferase II)
- CG9536 (uncharacterized protein)
- CG3038 (uncharacterized protein)
- sxc (super sex combs)
- Dpm1 (Dolichyl-phosphate mannosyltransferase subunit 1)
- Mpi (Mannose phosphate isomerase)
- CG11357 (uncharacterized protein)
- beta4GalT7 (beta-4-galactosyltransferase 7)
- Alg12 (Alg12 alpha-1,6-mannosyltransferase)
- GlcAT-P (Glucuronyltransferase P)
- GlcAT-S (Glucuronyltransferase S)
- Mgat1 (Mannosyl (alpha-1,3-)-glycoprotein beta-1,2-N-acetylglucosaminyltransferase)
- CG3792 (uncharacterized protein)
- Alg1 (ALG1, chitobiosyldiphosphodolichol beta-mannosyltransferase)
